Gene group: Enzymes (ENZ) (part 2 of 2)
Species: Drosophila melanogaster
Database: FlyBase gene groups
Identifier: FBgg0001715
Child terms with annotated genes: Transferases (TRFS) (1249); Oxidoreductases (OXR) (556); Isomerases (ISO) (249); Lyases (LYA) (132); Translocases (TRNL) (107); Ligases (LIG) (128); Hydrolases (HYD) (1409)

Translocases (TRNL), continued:
- ABCB7 (ATP binding cassette subfamily B member 7)
- Abcd1 (ATP binding cassette subfamily D member 1)
- Abcd3 (ATP binding cassette subfamily D member 3)
- anne (anne boleyn)
- Atet (ABC transporter expressed in trachea)
- ATP7 (ATP7)
- ATP8A (ATPase 8A)
- ATP8B (ATPase 8B)
- Atpalpha (Na pump alpha subunit)
- Bcs1 (Bcs1 chaperone)
- bw (brown)
- Cftr (CF transmembrane conductance regulator)
- CG10165 (uncharacterized protein)
- CG10226 (uncharacterized protein)
- CG10337 (uncharacterized protein)
- CG10505 (uncharacterized protein)
- CG11069 (uncharacterized protein)
- CG11147 (uncharacterized protein)
- CG11898 (uncharacterized protein)
- CG1275 (uncharacterized protein)
- CG13077 (uncharacterized protein)
- CG13078 (uncharacterized protein)
- CG1494 (uncharacterized protein)
- CG17646 (uncharacterized protein)
- CG1801 (uncharacterized protein)
- CG1824 (uncharacterized protein)
- CG31121 (uncharacterized protein)
- CG31213 (uncharacterized protein)
- CG3156 (uncharacterized protein)
- CG3164 (uncharacterized protein)
- CG31689 (uncharacterized protein)
- CG31729 (uncharacterized protein)
- CG31792 (uncharacterized protein)
- CG31793 (uncharacterized protein)
- CG32091 (uncharacterized protein)
- CG33298 (uncharacterized protein)
- CG3592 (uncharacterized protein)
- CG42816 (uncharacterized protein)
- CG4301 (uncharacterized protein)
- CG43672 (uncharacterized protein)
- CG4822 (uncharacterized protein)
- CG5853 (uncharacterized protein)
- CG6052 (uncharacterized protein)
- CG6230 (uncharacterized protein)
- CG7627 (uncharacterized protein)
- CG7806 (uncharacterized protein)
- CG8399 (uncharacterized protein)
- CG8908 (uncharacterized protein)
- CG9270 (uncharacterized protein)
- CG9663 (uncharacterized protein)
- CG9664 (uncharacterized protein)
- CG9981 (uncharacterized protein)
- Cyt-c1 (Cytochrome c1)
- Cyt-c1L (Cytochrome c1-like)
- E23 (Early gene at 23)
- Eato (Engulfment ABC Transporter in the ovary)
- Hmt-1 (Heavy metal tolerance factor 1)
- Hsc70-3 (Heat shock protein 70 cognate 3)
- Hsc70-5 (Heat shock protein 70 cognate 5)
- JYalpha (JYalpha)
- l(2)03659 (lethal (2) 03659)
- l(2)k05819 (lethal (2) k05819)
- ldd (lipid droplet defective)
- Mdr49 (Multi drug resistance 49)
- Mdr50 (Multi drug resistance 50)
- Mdr65 (Multi drug resistance 65)
- MRP (Multidrug-Resistance like Protein 1)
- Mrp4 (Multidrug resistance protein 4)
- Mrp5 (Multidrug resistance protein 5)
- mt:CoI (mitochondrial Cytochrome c oxidase subunit I)
- mt:CoII (mitochondrial Cytochrome c oxidase subunit II)
- mt:CoIII (mitochondrial Cytochrome c oxidase subunit III)
- mt:Cyt-b (mitochondrial Cytochrome b)
- mt:ND1 (mitochondrial NADH-ubiquinone oxidoreductase chain 1)
- mt:ND2 (mitochondrial NADH-ubiquinone oxidoreductase chain 2)
- mt:ND3 (mitochondrial NADH-ubiquinone oxidoreductase chain 3)
- mt:ND4 (mitochondrial NADH-ubiquinone oxidoreductase chain 4)
- mt:ND4L (mitochondrial NADH-ubiquinone oxidoreductase chain 4L)
- mt:ND5 (mitochondrial NADH-ubiquinone oxidoreductase chain 5)
- mt:ND6 (mitochondrial NADH-ubiquinone oxidoreductase chain 6)
- ND-20 (NADH dehydrogenase (ubiquinone) 20 kDa subunit)
- ND-20L (NADH dehydrogenase (ubiquinone) 20 kDa subunit-like)
- ND-23 (NADH dehydrogenase (ubiquinone) 23 kDa subunit)
- ND-24 (NADH dehydrogenase (ubiquinone) 24 kDa subunit)
- ND-24L (NADH dehydrogenase (ubiquinone) 24 kDa subunit-like)
- ND-30 (NADH dehydrogenase (ubiquinone) 30 kDa subunit)
- ND-49 (NADH dehydrogenase (ubiquinone) 49 kDa subunit)
- ND-49L (NADH dehydrogenase (ubiquinone) 49 kDa subunit-like)
- ND-51 (NADH dehydrogenase (ubiquinone) 51 kDa subunit)
- ND-51L1 (NADH dehydrogenase (ubiquinone) 51 kDa subunit-like 1)
- ND-51L2 (NADH dehydrogenase (ubiquinone) 51 kDa subunit-like 2)
- ND-75 (NADH dehydrogenase (ubiquinone) 75 kDa subunit)
- nemy (no extended memory)
- osy (oskyddad)
- PMCA (plasma membrane calcium ATPase)
- rdog (red dog mine)
- RFeSP (Rieske iron-sulfur protein)
- SERCA (Sarco/endoplasmic reticulum Ca(2+)-ATPase)
- snu (snustorr)
- SPoCk (Secretory Pathway Calcium atpase)
- st (scarlet)
- Sur (Sulfonylurea receptor)
- Vha68-1 (Vacuolar H[+] ATPase 68kD subunit 1)
- Vha68-2 (Vacuolar H[+] ATPase 68 kDa subunit 2)
- Vha68-3 (Vacuolar H[+] ATPase 68kD subunit 3)
- w (white)

Ligases (LIG) (128):
bur, TTLL5, GlyRS, CG4830, PCB, ValRS-m, Atg7, TTLL3B, Uba3, LysRS, Fpgs1, Acsx1L, TTLL1B, Fatp3, LeuRS-m, AsnRS-m, CG5568, Uba4, CG3961, Acsl, GlnRS, Fpgs2, Acsx1R, Acsf3, HisRS,
Gclc, ATPsynbeta, AspRS, Acsx3, SerRS-m, Hcs, Acsx2, TTLL6B, hll, TTLL1A, ThrRS, AsnS, pug, Ppcs, IleRS-m, TTLL6A, PheRS-m, AlaRS, TyrRS-m, AcCoAS, DNAlig4, TTLL15, Paics, Slimp, DNAlig1,
IleRS, CG17486, RtcB, GluRS-m, APP-BP1, CG8834, SerRS, Uba1, Adss, Mccc1, blw, LeuRS, Nadsyn, CG8097, pdgy, TTLL3A, r, Aos1, Acsx4, CG10802, GatB, beta-PheRS, Scsalpha2, Acsf2, CG6432,
Naprt, Mthfs, bgm, alpha-PheRS, ArgRS, ArgRS-m, DNAlig3, TTLL4B, ACC, Ctps, GluProRS, MetRS, Gss1, Fatp2, Pfas, AsnRS, MetRS-m, CG6178, CysRS-m, Mccc2, TrpRS, ScsbetaA, CG17999, ScsbetaG, TyrRS,
CG18586, AlaRS-m, Scsalpha1, ValRS, Fatp1, Rtca, Gs1, TrpRS-m, ATPsynbetaL, CysRS, TTLL4A, Taf1, TTLL12, e, Uba5, AspRS-m, DIP2, CG4563, Gs2, Gart, ProRS-m, CG9993, GatA, CG1578, Ass,
Aasdh, Gss2, Uba2

Hydrolases (HYD) (1409):
128up, 5PtaseI, aay, Ace, Acer, Acph-1, Act42A, Act57B, Act5C, Act79B, Act87E, Act88F, Acyp, Acyp2, Ada, AdamTS-A, AdamTS-B, Adar, Adat1, Adgf-A, Adgf-A2, Adgf-B, Adgf-C, Adgf-D, Afg3l2,
AGBE, AGO1, AGO2, AGO3, Ahcy, Ak6, AlaRS, AlaRS-m, Alp1, Alp10, Alp11, Alp12, Alp13, Alp2, Alp4, Alp5, Alp6, Alp7, Alp8, Alp9, alph, alpha-Est1, alpha-Est10, alpha-Est2, alpha-Est3,
alpha-Est4, alpha-Est5, alpha-Est6, alpha-Est7, alpha-Est8, alpha-Est9, alpha-Man-Ia, alpha-Man-Ib, alpha-Man-Ic, alpha-Man-IIa, alpha-Man-IIb, alphaTry, amon, AMPdeam, Amy-d, Amy-p, Amyrel, Ance, angel, ApepP, Aps, Apt1, Aptx, Arf1, Arf4,
Arf6, Arfrp1, arg, Argp, Arl1, Arl2, Arl4, Arl5, Arl6, Arl8, Atg4a, Atg4b, atl, aub, Bace, Bem46, beta-Man, beta-PheRS, betaGlu, betaTry, betaTub56D, betaTub60D, betaTub65B, betaTub85D, betaTub97EF,
bmm, bor, brm, Btnd, c12.2, CalpA, CalpB, caly, CanA-14F, CanA1, cathD, CCT1, CCT2, CCT3, CCT4, CCT5, CCT6, CCT7, CCT8, Cda5, Cda9, CDase, Cdc14, Cdc42, Cdc6,
CenG1A, CG10041, CG10051, CG10062, CG10073, CG10081, CG10089, CG10098, CG10104, CG10163, CG10194, CG10195, CG10214, CG10222, CG10232, CG10280, CG10352, CG10357, CG10376, CG10405, CG10417, CG10445, CG10469, CG10472, CG10474,
CG10477, CG10581, CG10587, CG10588, CG10602, CG10628, CG10663, CG10747, CG10764, CG10802, CG10898, CG11029, CG11034, CG11037, CG11050, CG11052, CG11089, CG11095, CG11110, CG11158, CG11159, CG11192, CG11251, CG11269, CG11291,
CG11309, CG11313, CG11356, CG11406, CG11425, CG11426, CG11437, CG11438, CG11474, CG11475, CG11529, CG11597, CG11598, CG11600, CG11608, CG11619, CG11626, CG11664, CG11668, CG11670, CG11836, CG11841, CG11842, CG11843, CG11865,
CG11883, CG11911, CG11912, CG11951, CG11961, CG11980, CG12010, CG12078, CG12091, CG12133, CG12177, CG12231, CG12237, CG12256, CG12374, CG12375, CG12567, CG12746, CG12877, CG12917, CG12951, CG1299, CG1304, CG1307, CG1309,
CG13160, CG13185, CG13197, CG13282, CG13375, CG13390, CG13430, CG1354, CG13562, CG13630, CG13690, CG13692, CG13744, CG13771, CG14015, CG14022, CG14062, CG14118, CG14120, CG14142, CG14183, CG14212, CG14227, CG14297, CG1440,
CG14507, CG14642, CG14669, CG14717, CG14760, CG14780, CG14820, CG14823, CG14883, CG14892, CG14903, CG1492, CG15035, CG15111, CG15117, CG15253, CG15254, CG15255, CG15362, CG15385, CG15399, CG15528, CG15533, CG15534, CG15739,
CG15743, CG15771, CG15820, CG15879, CG1598, CG1635, CG1637, CG1638, CG16710, CG16717, CG16749, CG16756, CG16789, CG16790, CG16799, CG16965, CG16985, CG16986, CG16998, CG17026, CG17027, CG17028, CG17029, CG1703, CG17065,
CG17097, CG17109, CG17110, CG17134, CG17141, CG17191, CG17192, CG17234, CG17239, CG17283, CG17292, CG17294, CG17327, CG17404, CG17475, CG17477, CG17571, CG17598, CG17633, CG17636, CG1764, CG17684, CG1773, CG1774, CG17746,
CG17760, CG17819, CG18094, CG18135, CG18179, CG18180, CG18258, CG1827, CG18278, CG18284, CG18301, CG18302, CG18371, CG18417, CG18473, CG18493, CG18528, CG18530, CG18585, CG18636, CG18641, CG18662, CG18735, CG18754, CG18809,
CG1986, CG2017, CG2059, CG2145, CG2200, CG2224, CG2493, CG2528, CG2656, CG2680, CG2772, CG2818, CG2909, CG2915, CG2921, CG2972, CG30002, CG30016, CG30025, CG30031, CG30043, CG30047, CG30049, CG30054, CG30059,
CG30062, CG30082, CG30083, CG30087, CG30088, CG3009, CG30091, CG30098, CG30158, CG30187, CG30283, CG30286, CG30287, CG30288, CG30289, CG30371, CG30375, CG30414, CG30503, CG3097, CG31019, CG3107, CG3108, CG31089, CG31091,
CG31198, CG31219, CG31220, CG31233, CG31265, CG31269, CG31278, CG31343, CG31373, CG31445, CG31495, CG3165, CG31661, CG31681, CG31717, CG31759, CG31821, CG31823, CG3184, CG31871, CG31872, CG31924, CG31926, CG31928, CG31954,
CG32052, CG32075, CG32110, CG32112, CG32147, CG32191, CG32260, CG32269, CG32270, CG32271, CG32277, CG32374, CG32376, CG32379, CG32473, CG32483, CG32487, CG32488, CG3251, CG32523, CG32750, CG32751, CG32755, CG32808, CG33012,
CG3308, CG33080, CG33090, CG33096, CG33108, CG33128, CG33158, CG33159, CG33160, CG33226, CG33346, CG33458, CG33459, CG33461, CG33462, CG3355, CG3358, CG3376, CG34015, CG34161, CG34183, CG34290, CG34409, CG34447, CG34448,
CG34458, CG3502, CG3568, CG3589, CG3632, CG3635, CG3650, CG3700, CG3704, CG3734, CG3739, CG3744, CG3795, CG3819, CG3841, CG3916, CG3942, CG4017, CG4049, CG4053, CG4098, CG4161, CG42237, CG42249, CG42271,
CG42327, CG42335, CG42360, CG42391, CG42529, CG42541, CG4267, CG42750, CG42813, CG42814, CG43110, CG43335, CG43336, CG43345, CG4372, CG43742, CG4390, CG4408, CG44837, CG4572, CG4582, CG4613, CG46339, CG4678, CG4701,
CG4751, CG4752, CG4757, CG4789, CG4815, CG4829, CG4849, CG4914, CG4927, CG4968, CG5068, CG5112, CG5131, CG5160, CG5162, CG5171, CG5188, CG5191, CG5246, CG5255, CG5276, CG5292, CG5355, CG5377, CG5412,
CG5418, CG5556, CG5561, CG5565, CG5567, CG5577, CG5665, CG5704, CG5707, CG5715, CG5731, CG5776, CG5793, CG5828, CG5849, CG5860, CG5863, CG5895, CG5909, CG5966, CG6028, CG6041, CG6048, CG6094, CG6106,
CG6154, CG6171, CG6195, CG6230, CG6271, CG6277, CG6283, CG6295, CG6296, CG6414, CG6421, CG6426, CG6428, CG6429, CG6431, CG6435, CG6462, CG6465, CG6472, CG6508, CG6567, CG6592, CG6656, CG6675, CG6696,
CG6707, CG6726, CG6733, CG6738, CG6753, CG6763, CG6805, CG6833, CG6839, CG6847, CG6865, CG6951, CG6962, CG6974, CG7025, CG7115, CG7139, CG7142, CG7182, CG7222, CG7329, CG7332, CG7365, CG7367, CG7376,
CG7378, CG7402, CG7408, CG7432, CG7542, CG7582, CG7631, CG7632, CG7653, CG7728, CG7789, CG7791, CG7798, CG7829, CG7857, CG7860, CG7900, CG7910, CG7985, CG7997, CG8093, CG8128, CG8132, CG8142, CG8170,
CG8172, CG8299, CG8329, CG8349, CG8353, CG8360, CG8492, CG8500, CG8519, CG8520, CG8526, CG8539, CG8560, CG8562, CG8563, CG8564, CG8584, CG8641, CG8646, CG8679, CG8773, CG8774, CG8839, CG8870, CG8891,
CG8952, CG9117, CG9119, CG9240, CG9281, CG9294, CG9330, CG9372, CG9389, CG9391, CG9394, CG9416, CG9449, CG9451, CG9452, CG9485, CG9515, CG9581, CG9631, CG9649, CG9676, CG9701, CG9733, CG9737, CG9752,
CG9784, CG9953, Chd1, Chd3, ChLD3, Cht10, Cht11, Cht2, Cht4, Cht5, Cht6, Cht7, Cht8, Cht9, Clp, ClpP, ClpX, clt, cN-IIIB, Cndp2, comt, Coq8, Corin, Cpsf73, CRMP,
CSN5, csw, cta, CtsB, CtsF, CtsK1, CtsK2, CtsL1, CtsL2, CtsL3, CtsL4, cu, cutlet, CYLD, Damm, Datp, Dcp-1, DCP2, Dcps, Dcr-1, Dcr-2, Dd, Ddx1, Decay, deltaTry,
Den1, Dgp-1, DhpD, Dip-B, Dip-C, Dis3, Dis3l2, DJ-1alpha, dj-1beta, Dna2, DNaseII, dnc, dnd, dob, dom, Dpp10, DppIII, Dredd, Drep4, Drice, Dronc, drosha, Drp1, Dtd, Duba,
DUBAI, dUTPase, ea, Ect3, Edem1, Edem2, EDTP, eEF1alpha1, eEF1alpha2, eEF2, eEFSec, egl, eIF2gamma, eIF3f1, eIF3f2, eIF3h, eIF5B, elg1, EndoG, EndoU, ENGase, Enoph, Epp, epsilonTry, Erasp,
eRF3, Est-6, Est-P, Est-Q, Est17, etaTry, Etl1, Exd2, eya, Faa, faf, fal, fbp, Fcp1, fdl, Fen1, Fic, fig, FIG4, Fitm, flw, flz, Fuca, Fur1, Fur2,
fzo, G6P, Gal, Galphaf, Galphai, Galphao, Galphaq, Galphas, gammaTry, gas, Gba1a, Gba1b, GCS1, GCS2alpha, gd, Gen, Ggt-1, GIIIspla2, gkt, GLS, glu, Gnf1, Gp93, grass, Grp170,
grsm, Gs1l, GXIVsPLA2, Gyc88E, Hayan, HBS1, HDAC1, HDAC11, HDAC3, HDAC4, HDAC6, hdm, Hel89B, Hexo1, Hexo2, Hibch, HINT1, hiro, Hmu, Hsc70-1, Hsc70-2, Hsc70-3, Hsc70-4, Hsc70-5, Hsl,
Hsp110, Hsp60A, Hsp60B, Hsp60C, Hsp60D, Hsp68, Hsp70Aa, Hsp70Ab, Hsp70Ba, Hsp70Bb, Hsp70Bbb, Hsp70Bc, Hsp83, HtrA2, Hydr1, Hydr2, hzg, Ide, Ids, Idua, IleRS, IleRS-m, inaE, Ino80, INPP5E,
IntS11, Invadolysin, iotaTry, iPLA2-VIA, Ipp, Ire1, Iswi, janA, janB, Jhe, Jhedup, Jheh1, Jheh2, Jheh3, Jon25Bi, Jon25Bii, Jon25Biii, Jon44E, Jon65Ai, Jon65Aii, Jon65Aiii, Jon65Aiv, Jon66Ci, Jon66Cii, Jon74E,
Jon99Ci, Jon99Cii, Jon99Ciii, Jon99Fi, Jon99Fii, Josd, KFase, kis, kraken, Ku80, Kul, kuz, l(2)k05911, l(3)72Dp, l(3)72Dr, lama, lambdaTry, Lar, laza, ldbr, lds, LeuRS, LeuRS-m, Lip1, Lip2,
Lip3, Lip4, LManI, LManII, LManIII, LManIV, LManV, LManVI, Lon, Lpin, LysB, LysD, LysE, LysP, LysS, LysX, mag, Mal-A1, Mal-A2, Mal-A3, Mal-A4, Mal-A5, Mal-A6, Mal-A7, Mal-A8,
Mal-B1, Mal-B2, Marf, meep, mEFG1, mEFTu1, mEFTu2, mei-9, Meltrin, Mesh1, mh, Mi-2, mIF2, Mipp1, Mipp2, Miro, Mkp, MKP-4, Mkp3, mldr, Mlh1, Mmp1, Mmp2, modSP, MP1,
Mppe, mre11, mRNA-cap, mRRF2, Msh6, Mtl, mtm, Mtmr6, mts, mus201, mus81, Naam, Nadsyn, Naglu, Nbr, ndl, Nep1, Nep2, Nep3, Nep4, Nep5, Nep6, Nep7, Nil, NitFhit,
nmd, Nmdmc, Nna1, Non1, norpA, not, Notum, Np, Nrd1, Ns1, Ns2, Ns3, Ns4, Nsf2, nSMase, Nt5a, Nt5b, Nt5c, NT5E-2, Ntan1, Nthl1, NTPase, Nubp1, Nubp2, Nubpl,
Nurf-38, ocn, Ocrl, Oga, Ogg1, okr, ome, Opa1, Orc1, Orc4, Orc5, Oscillin, otu, PAN2, PAPLA1, Parg, pch2, pcm, Pde11, Pde1c, Pde6, Pde8, Pde9, Pdp, Pex1,
Pex6, Pfrx, Pgam5, Pgam5-2, PGAP1, PGAP3, PGAP5, Pgcl, Pgls, PGRP-LB, PGRP-SA, PGRP-SB1, PGRP-SB2, PGRP-SC1a, PGRP-SC1b, PGRP-SC2, Phae1, Phae2, Phlpp, phu, PIG-K, PIG-L, pira, piwi, pix,
Plc21C, PLCXD, Pld, Pld3, Pms2, pn, Pngl, PNKP, PNPase, pnut, PolA1, PolD1, PolE1, PolG1, PolrMT, Pop2, Pp1-13C, Pp1-87B, Pp1-Y1, Pp1-Y2, Pp1alpha-96A, Pp2B-14D, Pp2C1, Pp4-19C, PpD3,
PpD5, PpD6, Ppm1, PpN58A, Ppt1, Ppt2, PpV, PpY-55A, prage, primo-1, primo-2, PRL-1, Prosbeta1, Prosbeta2, Prosbeta2R1, Prosbeta2R2, Prosbeta5, Prosbeta5R1, Prosbeta5R2, Psa, psh, Psn, Pten, PTP-ER, Ptp10D,
Ptp4E, Ptp52F, Ptp61F, Ptp69D, Ptp99A, Ptpmeg, Ptpmeg2, PTPMT1, Pu, puc, puf, pug, puml, pyd3, r, Rab1, Rab10, Rab11, Rab14, Rab18, Rab19, Rab2, Rab21, Rab23, Rab26,
Rab27, Rab3, Rab30, Rab32, Rab35, Rab39, Rab4, Rab40, Rab5, Rab6, Rab7, Rab8, Rab9, Rab9D, Rab9Db, Rab9E, Rab9Fa, Rab9Fb, RabX1, RabX2, RabX4, RabX5, RabX6, Rac1, Rac2,
Rad17, rad50, Rad51D, Rad9, RagA-B, RagC-D, Rai1, Rala, Ran, Ran-like, Rap1, Rap2l, Ras64B, Ras85D, Rat1, rdgC, RecQ5, Regnase-1, regucalcin, Rexo5, RfC3, RfC38, RfC4, Rgk1, Rgk2,
Rgk3, Rheb, rho, rho-4, rho-6, rho-7, Rho1, RhoBTB, RhoL, RhoU, Ric, RNASEK, RNaseMRP:RNA, RNaseP:RNA, RNaseZ, rngo, rnh1, RpLP0, Rpn11, RpS3, Rrp1, Rrp6, Rtc1, ru, S1P,
S2P, Sac1, Sar1, Sarm, Sb, scny, Scp2, Semp1, Sems, Send1, Send2, Septin1, Septin2, Septin4, Septin5, Ser12, Ser6, Ser7, Ser8, serp, sfl, Sgsh, shi, sick, Sid,
sl, slx1, SMC1, SMC2, SMC3, SMC5, SMC6, Smg6, smid, smp-30, Smug, snk, Snm1, Snp, sol, sona, SP1029, Sp212, sp3, Sp7, spd-2, SPE, spel1, Spg7, spirit,
sPLA2, spn-A, spn-B, spn-D, Spp, SppL, Sras, Srp54k, SrpRalpha, SrpRbeta, Sse, ssh, Ssl2, Ssu72, ste24a, ste24b, ste24c, stet, stg, stl, Strica, Sulf1, superdeath, svr, sws,
Swt1, sxe2, Synj, t, Tace, Targ1, Targ2, Targ3, Tasp1, Tdg, Tengl1, Tengl2, Tengl3, Tengl4, teq, TER94, thetaTry, ThrRS, tld, tobi, tok, Torsin, tos, TppII, tpr,
Tps1, Trap1, Trax, trbd, Treh, Try29F, Tsr1, ttm2, ttm3, ttm50, Tudor-SN, tun, twe, twin, twr, tzn, Ublcp1, Uch, Uch-L5, Uch-L5R, Ude, Ufsp1, Ufsp2, UK114, Ulp1,
und, UQCR-C1, Usp1, Usp10, Usp12-46, Usp14, Usp15-31, Usp16-45, Usp2, Usp20-33, Usp30, Usp32, Usp47, Usp5, Usp7, Usp8, ValRS, ValRS-m, vanin-like, veil, velo, Vps4, Vtld, waw, WRNexo,
wun, wun2, XNP, Xrcc2, yip7, YME1L, Yod1, zetaTry, zuc
